Compound: Sodium dichloroacetate
Species: Homo sapiens
Database: DSigDB
Evidence: text mining of abstracts

Genes named with it (13):
- ATP8A2 (ATPase phospholipid transporting 8A2): PMID 21153705, 22093145, 22349632, 23247844, 20533281, 22911736
- CASP3 (caspase 3): PMID 19543830, 20502900, 21701041, 21403907, 24452394, 22705712
- DLD (dihydrolipoamide dehydrogenase): PMID 21245941, 21245941, 23321518, 24639007, 24853433
- HERC2 (HECT and RLD domain containing E3 ubiquitin protein ligase 2): PMID 19949938, 22246173, 24616478, 23321518, 23135628, 22705712
- IGHV3-16 (immunoglobulin heavy variable 3-16 (non-functional)): PMID 20884751, 22028318, 22028318, 21642471, 24297161, 24297161
- IL10 (interleukin 10): PMID 24532971, 23612652, 23612652, 22705712, 22080752
- LDHA (lactate dehydrogenase A): PMID 20426967, 23898068, 21245941, 23612652, 23321518, 22349632
- MPO (myeloperoxidase): PMID 23436740, 20391627, 22178223, 21701041, 21303221, 20380296
- PDK4 (pyruvate dehydrogenase kinase 4): PMID 20715114, 22315317, 23247844, 23045346, 24527778
- SETD2 (SET domain containing 2, histone lysine methyltransferase): PMID 22246173, 24342832, 22093145, 23247844, 22865452, 20089365
- SLC7A1 (solute carrier family 7 member 1): PMID 22217710, 22178223, 22238215, 20089364, 23824549, 24527778
- TNF (tumor necrosis factor): PMID 23436740, 20391627, 20391627, 22178223, 22178223
- TP53 (tumor protein p53): PMID 20463368, 22614004, 22782899, 23471124, 22705712, 24962518
